# purinergic receptor activity (GO:0035586)

Organism: Danio rerio
Source: FishEnrichr library GO Molecular Function 2018
Set type: genes annotated to a Gene Ontology molecular function

Genes (10):
- nnr (nanor)
- p2rx1 (purinergic receptor P2X, ligand-gated ion channel, 1)
- p2rx2 (purinergic receptor P2X, ligand-gated ion channel, 2)
- p2rx3a (purinergic receptor P2X, ligand-gated ion channel, 3a)
- p2rx3b (purinergic receptor P2X, ligand-gated ion channel, 3b)
- p2rx4a (purinergic receptor P2X, ligand-gated ion channel, 4a)
- p2rx4b (purinergic receptor P2X, ligand-gated ion channel, 4b)
- p2rx5 (purinergic receptor P2X, ligand-gated ion channel, 5)
- p2rx7 (purinergic receptor P2X, ligand-gated ion channel, 7)
- p2rx8 (purinergic receptor P2X, ligand-gated ion channel, 8)
